receptor signaling pathway via STAT (GO:0097696)
Homo sapiens, miEAA, GO Annotations indirect mature

microRNAs (1):
hsa-miR-124-3p
